FYN
Homo sapiens, Harmonizome dataset KEA Substrates of Kinases

FYN proto-oncogene, Src family tyrosine kinase. This gene is a member of the protein-tyrosine kinase oncogene family. It encodes a membrane-associated tyrosine kinase that has been implicated in the control of cell growth. The protein associates with the p85 subunit of phosphatidylinositol 3-kinase and interacts with the fyn-binding protein. Alternatively spliced transcript variants encoding distinct isoforms exist. [provided by RefSeq, Jul 2008] (NCBI Entrez Gene Database, 2534)

Link: http://www.ncbi.nlm.nih.gov/gene/2534
Set type: kinase
Association: substrate-kinase associations from low-throughput or high-throughput phosphoproteomics data
Measurement: association by data aggregation

Genes (135):
- FLOT1 (flotillin 1)
- DOK1 (docking protein 1)
- PIK3R1 (phosphoinositide-3-kinase regulatory subunit 1)
- LCK (LCK proto-oncogene, Src family tyrosine kinase)
- SDC3 (syndecan 3)
- MAP2 (microtubule associated protein 2)
- FLOT2 (flotillin 2)
- SIGLEC10 (sialic acid binding Ig like lectin 10)
- JUP (junction plakoglobin)
- FYN (FYN proto-oncogene, Src family tyrosine kinase)
- HTR6 (5-hydroxytryptamine receptor 6)
- H3-3A (H3.3 histone A)
- TXK (TXK tyrosine kinase)
- CLIC5 (CLIC family member 5)
- WAS (WASP actin nucleation promoting factor)
- CNN3 (calponin 3)
- NMT1 (N-myristoyltransferase 1)
- TYK2 (tyrosine kinase 2)
- PDGFRB (platelet derived growth factor receptor beta)
- GTF2I (general transcription factor IIi)
- GRB10 (growth factor receptor bound protein 10)
- CYTH1 (cytohesin 1)
- MED28 (mediator complex subunit 28)
- CFAP298 (cilia and flagella associated protein 298)
- PRKCD (protein kinase C delta)
- PTPN11 (protein tyrosine phosphatase non-receptor type 11)
- APP (amyloid beta precursor protein)
- MAX (MYC associated transcriptional regulator X)
- TOM1L1 (target of myb1 like 1 membrane trafficking protein)
- VAV1 (vav guanine nucleotide exchange factor 1)
- PLCG2 (phospholipase C gamma 2)
- FGR (FGR proto-oncogene, Src family tyrosine kinase)
- PTGS2 (prostaglandin-endoperoxide synthase 2)
- KIT (KIT proto-oncogene, receptor tyrosine kinase)
- ZAP70 (zeta chain of T cell receptor associated protein kinase 70)
- CHN2 (chimerin 2)
- CRMP1 (collapsin response mediator protein 1)
- CDK2 (cyclin dependent kinase 2)
- GRB2 (growth factor receptor bound protein 2)
- PECAM1 (platelet and endothelial cell adhesion molecule 1)
- FCGR2B (Fc gamma receptor IIb)
- PTPRT (protein tyrosine phosphatase receptor type T)
- CSNK2A1 (casein kinase 2 alpha 1)
- CACNA1C (calcium voltage-gated channel subunit alpha1 C)
- CTLA4 (cytotoxic T-lymphocyte associated protein 4)
- CD5 (CD5 molecule)
- HCK (HCK proto-oncogene, Src family tyrosine kinase)
- PTK2B (protein tyrosine kinase 2 beta)
- LMTK1 (lemur tail kinase 1)
- SKAP1 (src kinase associated phosphoprotein 1)
- HSPA4 (heat shock protein family A (Hsp70) member 4)
- DAB1 (DAB adaptor protein 1)
- SLK (STE20 like kinase)
- NFE2L2 (NFE2 like bZIP transcription factor 2)
- CD247 (CD247 molecule)
- SPHK1 (sphingosine kinase 1)
- TNK2 (tyrosine kinase non receptor 2)
- CDK5 (cyclin dependent kinase 5)
- ITPR1 (inositol 1,4,5-trisphosphate receptor type 1)
- PAK2 (p21 (RAC1) activated kinase 2)
- CTNNB1 (catenin beta 1)
- PAG1 (phosphoprotein membrane anchor with glycosphingolipid microdomains 1)
- SNCA (synuclein alpha)
- IGF1R (insulin like growth factor 1 receptor)
- AGAP2 (ArfGAP with GTPase domain, ankyrin repeat and PH domain 2)
- ZBTB33 (zinc finger and BTB domain containing 33)
- VCP (valosin containing protein)
- LDHA (lactate dehydrogenase A)
- SLAMF1 (signaling lymphocytic activation molecule family member 1)
- GRIN2B (glutamate ionotropic receptor NMDA type subunit 2B)
- CBL (Cbl proto-oncogene)
- RPS6KA3 (ribosomal protein S6 kinase A3)
- ADD2 (adducin 2)
- CAV1 (caveolin 1)
- GABRG2 (gamma-aminobutyric acid type A receptor subunit gamma2)
- SYK (spleen associated tyrosine kinase)
- HSP90AA1 (heat shock protein 90 alpha family class A member 1)
- RTN4 (reticulon 4)
- CD79A (CD79a molecule)
- SPHK2 (sphingosine kinase 2)
- PXN (paxillin)
- GRIA1 (glutamate ionotropic receptor AMPA type subunit 1)
- CTNND1 (catenin delta 1)
- PTPRF (protein tyrosine phosphatase receptor type F)
- DLG4 (discs large MAGUK scaffold protein 4)
- LPXN (leupaxin)
- CD300LB (CD300 molecule like family member b)
- CD3G (CD3 gamma subunit of T-cell receptor complex)
- MAPK14 (mitogen-activated protein kinase 14)
- YTHDC1 (YTH N6-methyladenosine RNA binding protein C1)
- VAV2 (vav guanine nucleotide exchange factor 2)
- GAST (gastrin)
- LDHB (lactate dehydrogenase B)
- PLD2 (phospholipase D2)
- TUBA1A (tubulin alpha 1a)
- ARHGAP33 (Rho GTPase activating protein 33)
- FCGR2A (Fc gamma receptor IIa)
- PTPN6 (protein tyrosine phosphatase non-receptor type 6)
- VIPAS39 (VPS33B interacting protein, apical-basolateral polarity regulator, spe-39 homolog)
- ERBB3 (erb-b2 receptor tyrosine kinase 3)
- NCK1 (NCK adaptor protein 1)
- DLG2 (discs large MAGUK scaffold protein 2)
- PROM1 (prominin 1)
- SCN5A (sodium voltage-gated channel alpha subunit 5)
- SRC (SRC proto-oncogene, non-receptor tyrosine kinase)
- G6PD (glucose-6-phosphate dehydrogenase)
- BCR (BCR activator of RhoGEF and GTPase)
- STK11 (serine/threonine kinase 11)
- CD3E (CD3 epsilon subunit of T-cell receptor complex)
- FCGR2C (Fc gamma receptor IIc (gene/pseudogene))
- LPP (LIM domain containing preferred translocation partner in lipoma)
- MST1R (macrophage stimulating 1 receptor)
- ABL1 (ABL proto-oncogene 1, non-receptor tyrosine kinase)
- ITSN2 (intersectin 2)
- FLNA (filamin A)
- CNN1 (calponin 1)
- IRS1 (insulin receptor substrate 1)
- CD300LF (CD300 molecule like family member f)
- TGFB1I1 (transforming growth factor beta 1 induced transcript 1)
- MAG (myelin associated glycoprotein)
- MAPT (microtubule associated protein tau)
- ACP1 (acid phosphatase 1)
- FYB1 (FYN binding protein 1)
- ITCH (itchy E3 ubiquitin protein ligase)
- CDK1 (cyclin dependent kinase 1)
- CLTC (clathrin heavy chain)
- SF1 (splicing factor 1)
- CDK6 (cyclin dependent kinase 6)
- NYAP2 (neuronal tyrosine-phosphorylated phosphoinositide-3-kinase adaptor 2)
- EPHB2 (EPH receptor B2)
- NR3C1 (nuclear receptor subfamily 3 group C member 1)
- SHC1 (SHC adaptor protein 1)
- CD79B (CD79b molecule)
- SKAP2 (src kinase associated phosphoprotein 2)
- GRIN2A (glutamate ionotropic receptor NMDA type subunit 2A)
